Organism: Homo sapiens
Source: Harmonizome dataset Pathway Commons Protein-Protein Interactions
Set type: interacting protein
Association: protein-protein associations from low-throughput or high-throughput protein-protein interaction data
Measurement: association by data aggregation

Genes (26):
AARSD1, AHSA2P, BAG2, BMPR2, CACYBP, CDC37, FKBP5, FKBPL, FYN, HECW2, HOMER3, HSF2, HSP90AA1, HSP90AB1, HSPA1B, MLF1, MLF2, MYOD1, NUDC, NUDCD3, PSMD2, SGTA, STIP1, STUB1, TTC1,
VIM

Gene set: MOS
v-mos Moloney murine sarcoma viral oncogene homolog. MOS is a serine/threonine kinase that activates the MAP kinase cascade through direct phosphorylation of the MAP kinase activator MEK (MAP2K1; MIM 176872) (Prasad et al., 2008 [PubMed 18246541]).[supplied by OMIM, Jul 2009] (NCBI Entrez Gene Database, 4342)
Link: http://www.ncbi.nlm.nih.gov/gene/4342
